Organism: Mus musculus
Source: Mouse Genome Informatics, Mammalian Phenotype annotations of single-gene genotypes

Genes whose perturbation gives this phenotype (7):
- Gjb6 (gap junction protein, beta 6): Gjb6<tm1Kwi>/Gjb6<tm1Kwi> PMID:12490528
- Kit (Kit proto-oncogene receptor tyrosine kinase): Kit<W-v>/Kit<W-v> PMID:1490901
- Foxi1 (forkhead box I1): Foxi1<tm1Sven>/Foxi1<tm1Sven> PMID:12642503
- Slc26a4 (solute carrier family 26, member 4): Slc26a4<tm1Egr>/Slc26a4<tm1Egr> PMID:14690057
- Kcnj10 (potassium inwardly-rectifying channel, subfamily J, member 10): Kcnj10<tm1Lst>/Kcnj10<tm1Lst> PMID:11788352
- Atp6v0a4 (ATPase, H+ transporting, lysosomal V0 subunit A4): Atp6v0a4<tm1.1Fekf>/Atp6v0a4<tm1.1Fekf> PMID:22872862
- Scarb2 (scavenger receptor class B, member 2): Scarb2<tm1Psa>/Scarb2<tm1Psa> PMID:12620969

Phenotype: absent endocochlear potential
absence of the electrical potential difference between the endolymphatic and perilymphatic compartments of the cochlea, indicating a primary defect in fluid homeostasis of the inner ear
Identifier: MP:0004410
Synonyms: absent endolymphatic potential; loss of endocochlear potential
Parent terms: is a abnormal endocochlear potential
